rDNA heterochromatin formation
Xenopus tropicalis, Gene Ontology annotations

The formation of heterochromatin at ribosomal DNA, characterized by the modified histone H3K9me3.

Identifier: GO:0000183
Synonyms: rDNA heterochromatin assembly
Parent terms: is a facultative heterochromatin formation; part of nucleolar chromatin organization
Aspect: biological process
Evidence codes: IBA biological aspect of ancestor; IEA electronic annotation

Genes annotated directly (3):
- bend3 (BEN domain containing 3): acts upstream of or within, IEA | involved in, IBA
- rrp8 (ribosomal RNA processing 8): involved in, IBA
- sirt2 (sirtuin 2): involved in, IBA
